# Hand1

Organism: Mus musculus (genes given as human orthologs)
Source: Harmonizome dataset JASPAR Predicted Mouse Transcription Factor Targets 2025
Set type: transcription factor
Association: target gene-transcription factor associations predicted using known transcription factor binding site motifs
Measurement: association by computational motif search

heart and neural crest derivatives expressed 1. The protein encoded by this gene belongs to the basic helix-loop-helix family of transcription factors. This gene product is one of two closely related family members, the HAND proteins, which are asymmetrically expressed in the developing ventricular chambers and play an essential role in cardiac morphogenesis. Working in a complementary fashion, they function in the formation of the right ventricle and aortic arch arteries, implicating them as mediators of congenital heart disease. In addition, it has been suggested that this transcription factor may be required for early trophoblast differentiation. [provided by RefSeq, Jul 2008] (NCBI Entrez Gene Database, 9421)

Genes (2500):
SYCP3, PRAMEF7, SPIN2B, VN1R5, DEFA6, KRTAP4-5, H2AL3, ZNF34, ALYREF, EIF1AY, ZNF429, GBP6, KLK1, LOC107987479, OAS1, FBXW12, MRGPRX1, CDC5L, SPOP, CD209, OR5B3, CSTA, OR8G5, RDH16, SERPINB9,
SLC38A1, MAGEA10, PRL, FAM9B, LILRB5, LY6S, APOL3, SERPINA3, CWC22, TMEM150B, H4C15, SERPINB6, NNT, ZNF845, LEFTY1, IFNA7, PRSS2, CES3, RTL8C, TRIM5, TCL1B, PNMA6F, AOC1, SIRPB1, LTBP3,
GAL3ST3, F13A1, SBK2, GZMB, KRTAP10-11, CYP2A7, CES2, OR4X2, OR2AG2, CTAG1B, MAGEB6, ZNF780A, AGXT, PPP1R2B, IFIT1B, SCAF1, ADGRL1, ZNF892, CYP3A5, CES1, NLRP4, USP12, OR4A16, SOAT2, OR7E24,
ZNF724, SPNS1, OR5P2, GSTM1, SLC23A1, CLDN34, IFIT3, RNASE3, MIPEP, GFRA4, CATSPERG, TMEM184A, CDC42EP2, IRGM, SUSD2, GALNT18, ARFGAP3, CADPS2, KLK8, TMC4, DPEP2, MAP4K2, PRR23B, SLC6A20, TAS2R14,
CD164L2, MSANTD5, KCNH8, OR2AJ1, KLC3, ALDH3B2, SERPINB3, OR4C15, DIDO1, SULT2A1, QPRT, OR5AN1, TNIP2, C1S, SLCO1A2, CRTAC1, NANOS3, SSC5D, P2RY4, KLRB1, NPR2, RAI14, KRT24, CSNK1D, MADCAM1,
SACK1H, ADCY8, REXO2, ERVFRD-1, CEACAM21, PHB2, MOGAT2, EIF4A3, TBATA, RAB11FIP5, KRT9, TAF9, CCL21, CMTM2, SLC66A1, FPR2, VN1R4, PAGR1, KRT6C, MIER3, LY6K, IL27, LOC390937, BPIFA1, FXYD1,
ASPHD1, NR2C1, FLII, SEC14L2, TTC34, ANAPC15, B3GNT7, LOC112694756, C1R, VEZT, FGD6, MMP24, SLC22A5, MYL3, HBEGF, SLFN11, TBX4, LAPTM5, CLEC4G, HSPA13, CLEC2D, TRIM36, OBP2B, FAM120A, ZNF233,
SCD, OR51V1, REG1B, PITX3, PSMC4, GRIN2C, MMP28, UNC93A, PDHX, CAMK1, CCL8, OR3A1, GDNF, MFGE8, PPP1R1A, MGAT4A, C1QA, HAVCR1, PYGB, PPY, FCGRT, WDR6, DUSP12, SPINT4, DEFB119,
CARS1, CD200R1, CDH17, ACOT1, SSX4B, SDC1, CXCL3, C4A, NOL6, RBBP7, MPLKIP, ACAD10, KCNA7, RESP18, CD19, PRR33, ATP6V0B, RGS9BP, TUBAL3, PRPF38B, IP6K3, CACNA1B, VMO1, PRPH2, GALNT3,
CHST14, GGTLC1, SYNDIG1L, DPY19L4, FBXO44, HID1, GKN1, SELENBP1, MX1, RASA3, TCEAL6, CYP4F2, SERPINA1, HBA2, MCCC2, XYLT2, ITGA2, IFNL2, MYCN, MINDY4, CEP120, HAAO, GSDMC, RXYLT1, OR7A17,
ISOC2, CTTN, AHNAK2, OXT, PDIA3, CATSPER2, IGLON5, SEMA3G, SAP30L, RNASET2, HHATL, SH2D3C, NAT8, PROM1, FAM110A, TRIM22, DNPEP, SLC35C1, CROCC, ZUP1, RHBDL1, DYNLT1, PKN1, KLHL26, COX6B2,
DPYSL3, CTSZ, TTC38, NRARP, TLE7, GSTP1, DIXDC1, ACTR1B, PCYOX1, GOT1L1, ALPP, TFPT, NUMBL, KRTAP4-3, LHX5, PPP4R3C, TRIM6-TRIM34, LHFPL7, SEC14L3, PSCA, HSD3B1, TEX29, CD276, CCKBR, UTP14C,
SPINDOC, TMEM95, PPP2R5B, TRH, SH3BGRL, DPEP3, SLC2A5, PLEKHF2, CPXM1, DMTF1, SOCS4, COX19, RAB4B, ESPNL, KCTD10, UBE3B, SYT17, DDX59-AS1, SDF2L1, TAF7L, ADAD2, CACYBP, EGFL7, COL26A1, LRP2,
MMEL1, PHYHD1, NANOS1, DPH2, PPP3CA, SLFN12L, MPZ, IQANK1, KRT8, FANCM, TUBGCP2, PIDD1, RARRES2, FBXL22, LYRM1, HAMP, TBC1D14, SEZ6L2, GORASP1, TTC21A, HS1BP3, UGT1A7, YDJC, MAPK4, TNFSF11,
EMG1, KLRC1, TMEM37, ZNF747, ORM2, CHCHD4, SIAH1, PLXDC2, ECEL1, CDIP1, ZNF511, CCDC188, MPP2, RNF7, FGF16, RASSF3, MTR, CHST13, RPUSD1, OR4E1, KRTAP13-3, ANTXRL, MYCBP2, RNASEH2A, C1QTNF5,
PDLIM4, YWHAZ, CCDC198, TMT1A, TBCB, NRN1, SH3TC1, CLCNKA, BEX2, USP20, LZTS1, DNASE1L2, AKR7L, ABHD15, LDOC1, S100A9, PNMA5, AZIN2, ABLIM2, CPNE2, EXOC3L1, ZNF274, PAM16, SLC25A23, PIGU,
PLA2G2A, SURF6, SMIM44, GZMM, CBL, PTPMT1, PTF1A, PPP2R2A, AK1, PRNP, DUSP13B, TAS2R10, SERP1, SBDS, ERICH4, GPR3, TBL2, UBL4A, TPD52L3, BMAL2, CLEC14A, RAB17, IGSF21, ZNF260, ALOX15B,
AHDC1, MYO7B, CCDC194, TCAF1, IL20, PDLIM2, HAPLN3, CEP55, FLNA, CELA3A, SLC25A39, MRPL46, REM1, CIMAP2, CYTL1, MROH6, IZUMO4, CIMIP2B, TWF2, MVD, CHST10, H1-7, MATK, KDM6A, ENG,
SPEM1, OR8B12, SLC39A4, NAT14, ANKRD44, ATP1A4, CXCL16, CPEB1, ELMOD3, RETSAT, SIGLEC9, RPL34, LAG3, TSPAN1, SPPL2C, DYNLT3, LHX3, TH, CTDSPL, UEVLD, FAM236B, SBF1, NR1H3, ACP2, HOXB13,
TOR3A, COASY, YTHDF1, RTN4, SCAMP5, ITGB4, TCP10L, OR14C36, FGF23, INMT, LDHD, ELFN2, PLEKHM2, CDC27, MYL4, SOHLH1, TARS1, CYP4F8, RAPH1, MTARC1, MAPRE2, ANG, ZBTB9, ZNF561, TYMS,
ATP6V1G1, EDNRA, NUCB1, TMPRSS4, CSTB, FAM187A, ALDOC, KCTD14, GFM1, VAX1, FBXL2, PRPF31, TEDDM1, EI24, RBX1, SNURF, CDV3, KIF18A, METTL15, SEZ6L, TMEM92, LDB3, SNRPD2, FASN, PLEKHG6,
ATPAF2, ARID4A, TMC6, TMC8, DYNC1LI1, DICER1, OR7G3, TMEM184C, ANKRD29, NMRAL1, PLA2G15, PYGM, CCL27, RABGGTB, MORC2, SERPINA10, EPB41L4A, KCTD17, RABEP2, CLTB, NKPD1, NHLRC1, LY6G6C, SYT6, TNNC2,
HDAC6, ZNF593, GINS2, OR1F1, APH1B, UBXN6, ECI2, SLC16A13, TRADD, FBXL8, CARTPT, SLC1A7, ADIG, ATOH1, PGAM5, CARHSP1, RBM7, ZNHIT1, TMEM86B, ROPN1, MEIOSIN, HSP90AA1, PCTP, NMI, NDUFB7,
ZSCAN20, ZNF44, HOXC5, NPRL3, CD163, SERPINF1, WFIKKN2, KRT26, GPSM3, TAC4, LAMA4, GPX3, RNF186, TIRAP, FZD9, PRRG3, COL8A2, POLR1D, PPP2R3A, LRRC32, DLGAP3, NFKBIA, CIMAP1C, PRR35, CHCHD10,
RAD54L, ASB10, RNF180, DZIP1, TIMM50, SLCO1B1, RBM34, DEDD, ACOT8, SV2B, TSEN34, UXT, PNKD, GRID1, HYCC1, TNFRSF25, PLCH2, SIRT6, SGCA, SH3D19, A4GALT, NPRL2, PXDC1, CPT1C, AGO3,
PLET1, GCGR, SIRT7, ZNF687, PLEKHG3, CPHXL, TEKT1, BIRC7, CDT1, SAMD4A, LRIG1, FOXK2, EPX, ESRRA, SPAM1, SLC34A1, LAGE3, GFI1, OR56B4, TBXA2R, FBXO41, PRKAR1B, SNX6, ARFGAP1, MRAS,
GP1BB, PLIN4, MRPL34, FPGS, PSMG1, EFEMP2, MTFP1, PUM1, ZNF775, PKP3, INSL3, ATG16L2, BUB1B-PAK6, GBP4, GPRIN1, BID, MAST2, TP53INP1, ST6GALNAC3, SFTPA2, FBXO2, XKR8, OR2D2, TMPRSS9, MTARC2,
PKMYT1, WNT10A, NOTCH3, MC1R, HNF1A, BCL11A, GPR39, CDC34, KPNA2, OR10X1, ANXA9, PHF11, LMAN2, ANKRD34B, NAGS, OR5M1, MAOB, SLC27A5, PIWIL2, KRT78, LDLRAP1, ZNF438, KNDC1, CCDC88B, CSF1,
IZUMO1R, WIPI1, USB1, PRLHR, LY6D, BRD1, PPP1R3D, SCO2, DENND3, FAM217B, CACNB3, KRTAP15-1, RYR1, EDDM3B, ADAT3, LYPD5, RECQL5, AXL, TELO2, CDKN2D, ZNF319, CXCL10, MCM7, KLHL3, RSAD1,
RFFL, NXPH2, SMIM20, CD4, TEX19, WFS1, ZMIZ2, RPL29, ZFTA, EFNB3, REX1BD, EIF2A, BCL7C, PA2G4, EEF1G, CARD9, CFC1B, GSTT4, NENF, AMH, PPP1R9B, RBPMS, BEST3, CBR4, RORA,
PLEKHB1, CDH4, OR2AK2, HSD11B2, CYP26B1, CREB3L4, EGFR, NEURL2, SLC26A9, RAB43, CDPF1, SH3PXD2B, RBFA, SKAP2, TEX13B, GDF2, CERS1, HEXD, UROC1, HOMER3, PCDHB5, CD300LF, MICA, POU2AF3, NCAM2,
FSAF1, CCDC179, NCMAP, SPON2, STK39, DYNLT4, KLF10, CLEC4C, CA9, TAFA4, IL6R, MROH5, KRT84, NRXN2, RNF26, GLYAT, MTERF1, SHB, COL18A1, SPCS3, RAB18, TRIM43B, PTP4A1, NOCT, PARD3,
SRSF9, INPP5E, KIAA1755, ABCB11, SLC30A10, DNMT3B, METRNL, PRKCQ, VGF, LIM2, HES6, PPP1R18, ADAMTSL3, FCHO1, CDC42EP5, PCGF1, SERPINA9, SLC9B1, GTSE1, NFAM1, ADAMTS4, DDX20, OVOL3, STAC3, SPMIP9,
MINDY1, ADCY10, SPEM3, NLRC3, RIPOR1, SLC38A3, SLC22A7, NYAP1, GALNTL5, CIDEA, LAYN, BCAP31, INAFM2, IL17B, ZFP82, PLSCR1, ENC1, VANGL2, KCNQ2, LINC02560, RENBP, GIMAP5, RNF207, HNF1B, MKI67,
ABHD6, ZBTB7A, KIAA0513, SCRN1, PRRX2, OR2A1, LRRC10, ZBED4, SMPD3, NR1H2, ACTL9, QTGAL, FOLR2, PLAU, OR14A2, STK32C, RALGPS1, DSE, CD81, DEPP1, ARTN, ZBTB22, TAPBP, CAPN11, SAA4,
VPS9D1, ZNF454, CSPG4, WIZ, HSF4, ACO2, PICK1, EIF4E3, CTNNBL1, ABCG8, NACAD, JUP, HDAC11, LDLRAD4, PLEKHO2, SCNN1G, LY75-CD302, ZNF428, ROM1, EML3, PSME2, POTEA, TNFSF12, TAGLN3, CD300LD,
FCER1G, CABLES2, BFSP2, GPRC5C, RNF169, HOXC8, ABCA12, C3, DSC3, ANO10, IL11, TMEM190, SACK1B, BDKRB1, CCDC51, TMA7, LMAN2L, GNG8, CYP19A1, PTH1R, CMYA5, MYBPH, YIPF5, POLR2C, CTSD,
TULP3, FXN, CSF2RA, ALKBH2, KCNK5, RGL3, RFTN1, SERPINF2, FUT4, SRSF7, PAG1, FBF1, NID2, MATCAP2, DUSP21, GPR146, C1RL, KIAA0753, VSX2, OAS3, DAB2IP, PADI6, LRRC7, PDE4A, CHRNA4,
CHD8, TMT1B, POLR1B, MAN1B1, PLK3, EVL, PTGES2, CA4, COL6A3, KCNE2, ALDH3A1, TREX1, MRPS6, SLC5A3, LRIF1, LUM, FEV, GGH, PDGFRB, KRTAP5-11, HAGHL, MYO3A, IL36B, SLC13A1, ERICH6B,
APP, IQCC, SUSD5, CLEC3A, CRYZL1, PADI1, MRPL37, CD300C, RGS16, TPD52L1, SETSIP, INS, SPHK2, TMEM175, GAK, AK7, FAM151A, H3-4, HRNR, PVALB, ITPRIPL1, B3GALT1, EFCAB14, SAPCD1, MRPS11,
GPX4, GGT6, KISS1, LDHB, DBNDD1, GLYCTK, RIC8A, HSD3B7, BMERB1, PRELID1, CDK9, MYORG, ZNF570, STK11IP, MCUB, B3GNT8, PLLP, CCR1, ANKHD1, CALR, ABCB6, KLK11, DCTN2, PDGFA, CRYBA1,
TBCE, COMMD9, GCDH, NARS1, TMEM151A, PLK4, PGC, BTBD10, SUMO2, FCAMR, POU4F2, MSLN, ZFP3, PLCB3, TEAD2, ROGDI, SECTM1, INSR, DTYMK, CIART, SIDT2, NMNAT3, RBSN, BHLHA9, ATF3,
HSD17B1, MYO1F, GLIPR2, ATXN7L3, SFSWAP, RARS2, ORC3, C5AR2, P4HA1, PLCD3, ACBD4, SARM1, YPEL3, ANKRD50, PTBP2, RPL13A, PARP10, GPATCH1, KCNK4, GDAP1L1, TMED1, KRT19, TMEM88, TOPAZ1, PARP14,
KIAA1191, MKRN2, YJU2B, TSPAN14, BRIP1, SERPING1, RAPSN, PLEKHG4, OR52N4, SLC22A17, ATG4A, ACSL5, VPS51, DPY19L3, KIF1C-AS1, UROD, TPM4, INSYN1, CHAF1B, VDAC1, TIMM44, SIPA1, PNPLA6, DSG1, LIFR,
CNIH2, TTLL11, COXFA4L2, TAF8, ANKRD39, TUSC2, RBMX, WFDC8, CSRP1, MRPL18, TTLL2, SLC7A7, INPP5A, SGSH, SLC26A11, NFKBIL1, PIGQ, NHLRC4, TMEM89, NEK1, DDX27, RRAD, DERA, TRAF3IP3, ANXA4,
SLC18A2, OBSCN, PTPN1, PRKCSH, NKX2-2, KRTAP4-12, ARHGAP9, PNMA2, KISS1R, USP46, RAX, KCNC1, APBB2, PPP1R15A, SLC10A4, ANGPTL2, ZSWIM3, KDM1A, IKBKG, FAM3A, ZPBP, OXCT2, SMAD2, MMP16, DEFB105B,
VPREB1, LRG1, GALE, CCDC24, NUPR2, KCND1, OR56A3, AIF1, ACSS1, RTKN2, UQCR11, MARS2, RNF103, CFB, GNAI3, OR13J1, MAN2A1, HARS1, SLC49A4, ITPR1, DENND2C, C6orf89, PIAS4, LMAN1L, VCF2,
TOX4, FAM219B, FAM25G, PGBD1, CCND3, PRUNE1, RYR2, SRC, RABEPK, ANO8, KANK1, SLC19A1, MPG, CEP41, GDPGP1, CIB1, CCDC136, IRF7, PTTG1, OR51S1, KCTD11, DNAJA4, SMIM1, ITGAE, RPL11,
TSPAN18, RASSF10, BSN, LLGL1, POLA1, TNFAIP8, PSMA7, SCARF1, GABARAP, DNAJC22, NUDT17, NDST2, ACAA2, GMNN, PRAG1, SGO2, FKBP10, C1D, SLC34A3, ALDH3B1, POLR2I, MEF2D, PTPRA, PTPRU, IL9R,
POFUT1, PLAGL2, MOSPD3, ARL3, SERPINE3, NXPH3, KLHL36, LRRC27, CES4A, WNK2, CADM3, YJU2, CEMIP, RNF111, CCDC186, SLC27A3, MSGN1, EPHB2, ESX1, TMEM119, EID2B, FFAR1, SPATA31F1, PTOV1, SVBP,
TEX54, KDSR, KCTD7, CHD3, TUBA3C, SCX, KIF26B, DZIP1L, PDE7B, URGCP, SETD1B, UMODL1, HTRA3, GSTM4, CLMN, RFT1, PCP2, COPA, SLC52A1, NAPSA, RHOD, DNAAF5, NUMB, RAD17, TXLNA,
MSL3, TMEM11, FBXO31, PPM1N, KRT17, LSM2, TIMP4, TSEN15, ENKD1, PGF, DIPK1C, BCKDK, PARL, ST6GALNAC2, MRPS34, ERH, FAM162B, GLI1, JMY, HDAC3, EIF5, RELL2, MAPKAPK2, GUCD1, CALML4,
PRRT2, RIN1, NFYA, OARD1, POLE3, KMT2A, HCAR3, SYBU, MORC4, PDXK, TOP1, PABPN1L, EXOC2, GRB7, ADGRB1, DUSP2, LYRM4, SOX8, RNASE13, RMDN3, CD247, TLCD5, KCNG2, ACP4, AP3D1,
SPAG4, GOLGA7B, SLC35B4, MLPH, TCF20, NDUFB11, PEA15, LRRC71, NKG7, KIAA0930, CEP290, TMTC3, CCKAR, WDR73, ART5, CGN, TTC16, PTRH1, CDR2, SMG8, SLC44A4, ARR3, SMIM8, RMND1, DCPH1,
BCL11B, AP3M1, TIMM13, USP25, TSPOAP1, PRPF6, GABARAPL2, HOGA1, PRR5, RAB12, ZNF212, VIPR2, CHMP7, MMGT1, NFYB, SRD5A3, KLHDC3, NCSTN, VSIG2, ZCCHC2, GNAT1, LNX1, NECAB2, SCN3B, PRSS22,
RPL3, RIPK4, SPAST, DOCK9, F2RL2, CHRNA3, STK33, ADRM1, TUBGCP4, PPIP5K1, HMCES, ZNF248, AQP6, SLC22A1, DVL1, FAM184A, SRD5A1, APOBEC2, KRT5, MRPS24, POSTN, SERHL2, NCAPG, HRC, THYN1,
GPR15, ACAD8, HIVEP2, RLN3, PECR, TMEM169, ATP7B, ZBTB34, OPRL1, KCNA2, CCN2, SPICP3, CST7, CHRFAM7A, ANKRD33, CRACR2B, SIRAL2, CDK19, POU5F1, MFAP1, LHFPL3, LYPD3, KRTAP5-2, FSTL1, GEMIN5,
HCRTR1, BPIFB3, HYKK, BZW2, CELSR1, APOA4, FREM3, GPRC5B, DGCR2, TSSK2, RRP1B, PLA2G2E, LRRC75B, SUOX, XAB2, PET100, SPEF1, KCTD2, TMEM219, FAM131C, PDCL2, MYO18A, EEF2K, DDX56, CSF3,
CORIN, TBC1D10C, ARHGEF1, PKN3, KMT2D, SYCP2, BCAR1, FRMD4B, MAGIX, TAOK1, FOXR2, PLEKHG2, DBN1, CISD3, CHTOP, SLC6A6, CYREN, OR10K1, AGA-DT, NR0B2, CCN4, NPPC, LRIT2, B3GALNT1, TNFRSF12A,
OR4B1, SAP18, AGBL1, MSX2, LUZP2, GLOD4, MRM3, SPACA7, GAA, MRGBP, FBXW9, GCHFR, TLN1, FAAP100, SLC16A7, PSMB2, SNTB1, KLF3, MRPL48, THEMIS2, PPP2R5D, COPS7A, CPT1B, MTMR9, GP9,
GFUS, MRPL30, ST20-MTHFS, IL12B, ZNF628, PEAK1, CSRNP2, NOL9, PCSK1N, PBX2, BCAT1, SPATA2L, NEXN, FAT2, GCLC, HES3, SLC5A11, OR7G1, SERPINA2, TFG, NOL11, PIANP, CEP43, SLC35D4, MED28,
SFR1, DVL3, BTBD16, RPAP3, IKBKE, TBX5, TLDC2, ACACB, CAMKV, CDCP2, BNIP3, SPAG9, PPIC, ADGRA1, SMIM29, TOM1L2, EXO5, MYBPC2, MLF2, TCN2, MASP1, USF3, CFAP206, FKBP6, CLEC2L,
TMEM91, ACSF2, ANKRD34C, CHST15, PNPLA1, ZFYVE1, KMT2B, DLEU7, GNMT, ACP7, CRYBB3, OGFOD3, CTBP2, C2CD2, ZBTB21, DNAJB14, NR2E1, HFM1, AP4B1, DCLRE1B, ISYNA1, TRPM4, BEGAIN, RAET1E, CCL17,
DCUN1D3, IL12RB1, CDC50B, USP3, GNPAT, PGPEP1, TMSB10, CC2D2B, TRABD2B, TBC1D16, CCDC40, TCP11L2, OLFM2, NAXE, SLC29A4, NOB1, RBP3, SMYD3, CAV2, HECW2, MB21D2, TSPAN15, SRP9, BRD2, RARS1,
TTC9C, IL11RA, RAB40C, PTPN6, AARS1, ISCA1, PNLDC1, TLL1, MDK, DCN, FRRS1L, KLHDC2, PFKM, RANBP10, KLK9, SLC25A15, INSRR, SLC19A2, GPC1, MYO19, PIGW, AKT1, SORCS3, RAC2, NVL,
CNIH4, IP6K2, GUCY1A1, CLMP, ST3GAL1, SSR2, GRWD1, CLIC5, RPAIN, LMF2, KLHL21, MXRA8, ADRA2C, ZRANB1, GAL3ST1, CPOX, HGSNAT, DOP1B, PRKAG1, H2BC13, OSBPL5, TROAP, ARF5, CCL23, ACCS,
SNAI3, PEX13, PUS10, ANXA7, GFRA1, SLC23A3, PACSIN2, DEFB123, CD300E, TOX3, DAGLB, OR4C12, PCSK4, CPLANE2, PLA2G3, FBXL15, HSPB8, CDC20B, GMPPA, TFF1, UBTFL1, SFRP5, CD1D, ACTN3, ACLY,
SLITRK5, RANBP6, SOX17, EIF2AK4, ZNF280C, CAMK2A, TRIM54, TMEM72, IGFBP5, NUBP2, FAM114A2, CYP4B1, MFAP3, SUSD6, KLK6, DISC1, LDLR, PCK1, RALB, MVB12A, EXOC3L2, TCL1A, ANKMY1, CHRAC1, TMEM165,
DCLK3, PDCL3, MAB21L4, LINGO1, RAB33B, PLXNB3, LSM14A, USP48, TUBB6, PLBD2, COLEC11, ACTRT2, TNFAIP2, KIF23, WDR88, TMUB1, NLRP9, SQSTM1, MGAT4B, MORF4L1, LIAT1, IGSF6, FUT9, WDR12, RAB3B,
HSPA1B, KIF3A, ZNF8, NKX2-3, NUDT18, RASGRP1, MCFD2, LY6G5B, GPR179, MASP2, SCARA5, KAT7, NTN4, COPRS, ZFP28, LRRC8E, SNX22, CTSG, TNFRSF10D, TMEM102, ARMH3, TBX2, PEDS1, KLHL18, CHKB,
PHF5A, SLC25A5, FRS2, TAB2, ETV3, EMID1, RND3, NDUFS5, GTF2H4, LGMN, AFMID, TNNC1, ATAT1, HSD11B1, KAT2A, UNC5CL, CHRDL2, TXNDC17, FADS6, XIRP1, FGF14, MMAB, NKAIN3, ZAP70, CLDN9,
SACK1A, TRIOBP, JMJD8, SLAMF8, RASGEF1C, FHL2, NELL2, TEX47, NKAPL, ZFP64, TMC3, TRAF5, CARMIL2, TMED9, OSR1, CREB3L2, CYB5R5, NSMCE3, TCAF2, CCN5, KPNA6, STRADB, KIAA0040, ZBED3, PTGES,
ERC2, THPO, DCSTAMP, STEAP4, RPS6KB2, PYY, ZBTB38, TRMT44, TRPC4AP, SLC27A4, ARHGAP12, GHRHR, RHBDL3, INTS2, LDAF1, CHST8, NUDT19, FGF11, FAT4, ACADVL, LRRC34, CHD9NB, CXCR1, MORN4, LRRK1,
CHRM1, UBE2D1, CBARP, NTNG2, MPC1, EWSR1, MFSD6, CAPN5, TINAGL1, C1QTNF6, THSD7A, ABLIM1, CAP1, UBE2Z, HOXC4, GRAMD1A, SLC38A10, MKRN3, LDLRAD2, NUDT6, AFG2A, NCEH1, DUS2, WWP1, CEP170,
HS3ST5, TMEM63C, ALAS1, CTRL, PRKD2, TASOR2, RETN, ZDHHC24, BEND2, TMEM179, MICALL2, PRICKLE3, UGP2, PARP3, COX7A2, UNC13D, TTC23L, NDUFS8, RIMS4, ANKZF1, ATG9A, VPS4A, MID1IP1, GIPC3, ERCC2,
XKR4, RNF222, GPR27, ERICH1, VPS53, VEPH1, TLCD3A, BRWD3, SCNN1A, TRAPPC14, LSM12, NTF4, SMU1, RNF19A, NEDD9, AGO1, FAM111A, AFG1L, SH3BGRL3, LCMT1, ARHGAP17, HTR1F, LYPD2, MPHOSPH10, UCMA,
FOXN1, RNASEH1, DHRS1, NOP9, STIP1, INF2, SYT5, DECR2, P3H4, NDUFC2, NADK2, DSN1, GTF2E1, GTF2IRD1, PUM3, DOK3, EIF5AL1, ATP13A5, FKBPL, CNKSR1, XIAP, MTNR1B, SMAGP, LSG1, GSX2,
MRC2, SPATS2, SHCBP1, CNBP, MCM10, SLC2A1, SMYD2, TJAP1, FAM110D, PLCXD2, SLC3A1, USP53, ISG15, FDX1, FTO, CDK7, PALM3, DYRK3, SYCN, SLC25A42, CGNL1, GDPD5, NUDT15, CYP4F3, RHBDD3,
KRT18, SNAP29, PI4KA, MARF1, DAPL1, CDKL5, CD6, AGA, SDCCAG8, MAFA, IDUA, COMMD3, RASSF8, PLA2G12A, SHF, TAOK2, RPS14, SAXO4, PNCK, SNAPIN, MED4, KCNMB3, MPIG6B, KNG1, ATOH7,
CLPSL2, MARVELD1, CDK5RAP3, APOE, MYH3, MSRA, HAX1, PCMTD1, S100B, SNTA1, CSF2RB, ABHD14A, ABHD14B, GRAMD4, FOXO3, RAB3IL1, PADI3, BEST1, GLS2, SLC6A5, ARID5A, IDH2, GPR61, SCGB1A1, LBX2,
AHNAK, USP15, LIN7B, DRP2, CIB4, GTPBP6, SLC35E4, RDH11, MSMO1, SNX8, HELZ2, ICE1, LHFPL6, ADCY9, OVOL2, COX6B1, LTO1, PARD6G, ACOT11, MAP3K11, ZNF385C, PAX4, PCNX3, NRM, MRPL1,
PSAT1, GDF5, ZNF513, CLPTM1, LSM4, CPTP, HPS4, NUDT5, SVIP, FUZ, RNF223, POLR2L, CLEC4F, OR51F2, GPR151, CFDP1, KDM4B, RHOF, SLC29A3, RCBTB2, ZSCAN26, WBP2NL, YBX3, PPP1R3B, LRP3,
PLEC, GSPT1, NDUFA3, ACOXL, FXYD3, CACNG8, MPV17L2, CLEC4E, TIPRL, COG7, RGS7BP, UBE2B, MAT1A, HPX, ZCCHC10, SHISA8, MMD2, CHTF18, ADSS2, HOMER2, GPR149, IARS1, GAST, OR6Y1, TOB2,
BTBD19, MUC5B, CENPW, HBQ1, ATAD2, CA12, SCGB3A1, IGFLR1, UBLCP1, CPQ, UGT1A6, CRNN, GAN, PIGN, GRHPR, SESN2, FGF17, MED12, PIP5KL1, SLC18A3, CENPL, HIPK1, SNRPB, DARS2, SPRY2,
CEP128, SYNGR2, DRD4, TSHR, PGAM2, UPK3BL1, HEMK2, FAM90A19, EIF3A, PLOD1, RNASE1, POLR3F, DZANK1, DTD1, DMAP1, SRL, PTPRE, TNFRSF1B, SLC16A1, TSPAN32, FBXO4, SLC6A19, LRFN5, MYH7, MYH1,
GOLPH3, CYP2J2, SWT1, SLC38A7, MRPL20, PDYN, NHSL3, JAZF1, ADAM8, MICOS10, NCOA3, PABPC4L, ABCC3, NFATC4, RREB1, RWDD1, ENPP1, MED11, FEM1C, POMC, AHRR, RPL37A, KCNC3, RPP30, PPP1R11,
NHLH1, BCAM, OXR1, CENPH, LSM11, PTAFR, OR4L1, TUBB, MPZL1, RAB35, AKAP7, FAM169A, SLC29A2, GNPNAT1, BANK1, SLC12A7, NDUFA2, HSD17B3, CDX2, GPR50, PPP1R26, RHOH, AP1S1, FOXI3, KIF3C,
KRT27, IRX2, TEX30, INSIG1, LENG9, ANKRD24, GLP1R, SFXN2, SLC25A22, MAPK9, IPCEF1, ARHGEF16, LYPD8, ARMC8, RNF31, ELP3, RNF208, NMRK2, CACNA2D4, SELENOV, MRPL49, ATG10, FAU, DAZAP1, LRRC37A2,
GRM2, SGCB, IKZF4, SLPI, SYT2, ITPKC, COPB2, PAXIP1, BCAN, HOXC10, RCC1, SLC45A2, DCAF11, SMPD1, KLHL15, APBA2, PIP4K2B, TVP23A, DRC10, TRERF1, GOLT1A, ANKAR, AGPAT1, ATP1A3, USP40,
CNNM2, DPYSL4, PACS2, SLC5A9, RAI1, MOGS, MADD, TPPP3, GPN2, RAMAC, ECSCR, RRAS, TNFRSF17, PTPRN, RAMP2, OR11H4, BUD23, MRPL16, STK36, RNF25, ARHGAP45, BEX3, TMEM127, ANKRD40CL, ZDHHC3,
EXOSC7, KIF1B, NPFF, ZYG11B, HERC3, GDF10, TK2, PROM2, MRPL51, NCAPD2, GAPDH, DOCK6, SBSPON, RBM8A, SORCS2, ACIN1, TRPM6, B3GNT6, PDZD2, FBP1, MATN3, ADI1, ARFGEF2, FAM131A, CHAMP1,
CLBA1, AIPL1, DNAJC3, TNFRSF14, POLA2, CLDN19, ACTN4, GRIFIN, KANTR, TNIP1, TEF, FAM234A, ARHGEF25, ZNF354C, EEF1B2, NDUFS1, ARMC3, SNRPD3, ANKRD27, SLC22A4, SFRP2, AKR1D1, TNFRSF13C, FRA10AC1, SAMD14,
CCDC187, SPC25, APOC3, TBX15, CLSTN3, ETV2, KDM5B, MXD4, HECA, SLC60A2, PKD1L2, AQP2, MAP2K2, ALDH9A1, TMCO1, ARPIN-AP3S2, AFAP1L2, TMEM50B, ACTC1, DNAJA2, TNS3, MTMR10, HADH, MARK2, ENDOU,
TCP1, TMEM147, METTL8, MAPK8IP1, GMEB1, PSMA4, MAFK, LMNB2, PRR14L, GNAS, PBLD, TP53BP1, ARL6IP4, CXCL14, LRRC45, DEFB132, CHPF2, CAPN6, FERMT1, TONSL, RLBP1, POMGNT2, ZMYM5, USP22, CASR,
NPY4R2, CCDC117, PSMB9, LBP, MYL9, RPLP2, ZFP30, CRTAP, CLASRP, AGPAT2, MED12L, ZBTB44, MYMK, NPEPL1, NTRK1, KLHDC7A, LMX1B, CHST1, PRSS56, PPP1R1C, RPS17, S100A4, TNFRSF8, MRPL41, USP33,
TAF12, TNFSF13, PIGH, TNNT3, PANX3, OR8H3, MMRN2, CHRNE, DDX10, BHLHE22, RLF, COX5B, GLRX5, DNAJC1, DNAJC14, KCNN4, PHKG2, FGG, SIVA1, RGS11, STAMBP, SYT13, TAFA5, TRPM7, CXCL6,
COL14A1, LRRC4, CDK6, STARD13, COMMD4, TTC13, KIAA1671, ARV1, SPRN, FADD, GRAMD2A, EDN3, RASSF1, SCGB1D1, RPP25L, PHC2, BTAF1, HTR1B, EMP2, RCOR2, MRPL23, TIMM17A, CALM2, TMPRSS2, NBEAL2,
GAL3ST4, ASF1B, STKLD1, CRYBB1, BAZ2A, RNASE12, MYBBP1A, RBPJ, ANXA6, MMP17, PYCR3, USP54, SNAPC2, CYSRT1, SPRYD3, CUX1, MIF4GD, FAM178B, DIP2A, DCAF15, AVL9, EMC9, MIDN, HDAC10, SEC22C,
PLCXD3, ANLN, SLC8B1, RPRML, SALL3, RHBDL2, PYCR1, PRX, KRT36, CPZ, RAB39A, ASCL5, CNOT1, RAMP1, CTDNEP1, SCN1B, PPP1R14C, PLXND1, IRS4, LCN2, WDR47, KCNE5, IRF4, UBE2M, DZIP3,
HSPA12B, CIP2A, H2AB2, ADSL, SPMIP7, FAAP20, CSF3R, CCNDBP1, NDUFAF1, MAPK1IP1L, KRT80, FTMT, ZNF593OS, TOR1AIP1, MIEN1, TMEM43, LDB2, RSPH10B, KIF20B, SH2B1, SELENOP, ELP5, RABGEF1, TMEM114, ILRUN

Link: https://ncbi.nlm.nih.gov/gene/15110
